Curated Gene Ontology annotations of one organism
Evidence codes: ISS sequence or structural similarity

skeletal muscle satellite cell migration (biological process, GO:1902766)
- G5E3Q3 (Putative ras protein member c): involved in, ISS

wound healing, spreading of cells (biological process, GO:0044319)
- G5E3Q3: involved in, ISS

Organism: Hymenochirus curtipes
